PHso2L
Caenorhabditis elegans, Alliance of Genome Resources curated wild-type expression

Post-embryonic cell of pedigree TL.pap, phasmid sockets.

Identifier: WBbt:0004108
Synonyms: TL.pap
Parent terms: is a post-embryonic cell; is a phasmid socket cell; part of lumbar ganglion left; part of phasmid left sensillum

Genes expressed here (15):
- ahr-1 (Aryl hydrocarbon receptor protein 1): (Nematoda Life Stage, in situ reporter) PMID:15136141
- alr-1 (Homeobox ARX homolog alr-1): (Nematoda Life Stage, in situ reporter) PMID:16055504
- daf-6 (SSD domain-containing protein): (Nematoda Life Stage, in situ reporter) PMID:15935778
- hlh-29 (BHLH domain-containing protein): (Nematoda Life Stage, in situ reporter) PMID:17258327
- inx-5 (Innexin-5): (Nematoda Life Stage, in situ reporter) PMID:19621339
- lin-44 (Abnormal cell lineage protein 44): (Nematoda Life Stage, RNA in situ) PMID:21653614
- lite-1 (High-energy light unresponsive protein 1): (Nematoda Life Stage, in situ reporter) PMID:25640076
- mab-31 (Male abnormal protein mab-31): (Nematoda Life Stage, in situ reporter) PMID:20687916
- pnc-1 (nicotinamidase): (Nematoda Life Stage, in situ reporter) PMID:24753121
- ser-3 (G-protein coupled receptors family 1 profile domain-containing protein): (Nematoda Life Stage, in situ reporter) PMID:17021164
- trak-1 (HAP1 N-terminal domain-containing protein): (Nematoda Life Stage, in situ reporter) PMID:18592415
- unc-53 (Adapter protein unc-53;Calponin-homology (CH) domain-containing protein): (Nematoda Life Stage, in situ reporter) PMID:12091307
- unc-73 (CRAL-TRIO domain-containing protein;DH domain-containing protein;Rho guanine nucleotide exchange factor 26;Triple functional domain protein): (Nematoda Life Stage, in situ reporter) PMID:9529254
- wrt-5 (Warthog protein 5): (Nematoda Life Stage, in situ reporter) PMID:10523520
- ztf-16 (Zinc finger protein ztf-16): (Nematoda Life Stage, in situ reporter) PMID:22298710
